# Mifobate

Organism: Homo sapiens
Source: DSigDB
Evidence: PubChem bioassay activity

Targets (1):
- DRD3 (dopamine receptor D3)
